Organism: Mus musculus
Source: MSigDB 2026.2.Mm, Mammalian Phenotype Ontology

Members (62):
- Add2 (adducin 2)
- Ank2 (ankyrin 2, brain)
- Atxn1 (ataxin 1)
- Bace1 (beta-site APP cleaving enzyme 1)
- Btbd9 (BTB domain containing 9)
- C3 (complement component 3)
- Cacna1a (calcium channel, voltage-dependent, P/Q type, alpha 1A subunit)
- Cadps2 (Ca2+-dependent activator protein for secretion 2)
- Camk2a (calcium/calmodulin-dependent protein kinase II alpha)
- Chrd (chordin)
- Chrm1 (cholinergic receptor, muscarinic 1, CNS)
- Cnr1 (cannabinoid receptor 1)
- Cspg5 (chondroitin sulfate proteoglycan 5)
- Cyfip1 (cytoplasmic FMR1 interacting protein 1)
- Dlg4 (discs large MAGUK scaffold protein 4)
- Ehmt1 (euchromatic histone methyltransferase 1)
- Fbxl20 (F-box and leucine-rich repeat protein 20)
- Fgf22 (fibroblast growth factor 22)
- Foxp2 (forkhead box P2)
- Gdi1 (GDP dissociation inhibitor 1)
- Grik2 (glutamate receptor, ionotropic, kainate 2 (beta 2))
- Grik3 (glutamate receptor, ionotropic, kainate 3)
- Grm4 (glutamate receptor, metabotropic 4)
- Htr1a (5-hydroxytryptamine (serotonin) receptor 1A)
- Ip6k1 (inositol hexaphosphate kinase 1)
- Kcna1 (potassium voltage-gated channel, shaker-related subfamily, member 1)
- Lrrtm3 (leucine rich repeat transmembrane neuronal 3)
- Lynx1 (Ly6/neurotoxin 1)
- Mapk9 (mitogen-activated protein kinase 9)
- Mapt (microtubule-associated protein tau)
- Nexmif (neurite extension and migration factor)
- Otof (otoferlin)
- Pdzd8 (PDZ domain containing 8)
- Pfn2 (profilin 2)
- Pianp (PILR alpha associated neural protein)
- Ptn (pleiotrophin)
- Ptprd (protein tyrosine phosphatase receptor type D)
- Rab3gap1 (RAB3 GTPase activating protein subunit 1)
- Rbfox3 (RNA binding protein, fox-1 homolog (C. elegans) 3)
- Rimbp2 (RIMS binding protein 2)
- Rims1 (regulating synaptic membrane exocytosis 1)
- Rnf112 (ring finger protein 112)
- Rock2 (Rho-associated coiled-coil containing protein kinase 2)
- Sct (secretin)
- Shisa9 (shisa family member 9)
- Slc8a2 (solute carrier family 8 (sodium/calcium exchanger), member 2)
- Snap25 (synaptosomal-associated protein 25)
- Snap91 (synaptosomal-associated protein 91)
- Snph (syntaphilin)
- Spred1 (sprouty protein with EVH-1 domain 1, related sequence)
- Ston2 (stonin 2)
- Stx1a (syntaxin 1A (brain))
- Stxbp5 (syntaxin binding protein 5 (tomosyn))
- Stxbp5l (syntaxin binding protein 5-like)
- Syn1 (synapsin I)
- Syt2 (synaptotagmin II)
- Tnik (TRAF2 and NCK interacting kinase)
- Uchl1 (ubiquitin carboxy-terminal hydrolase L1)
- Unc13c (unc-13 homolog C)
- Usp14 (ubiquitin specific peptidase 14)
- Vamp2 (vesicle-associated membrane protein 2)
- Vdac3 (voltage-dependent anion channel 3)

Gene list: MP_ABNORMAL_PAIRED_PULSE_FACILITATION
defects in the enhanced response of central synapses when activated twice in rapid succession; indicative of defects in short-term plasticity due to lack of increase of neurotransmitter release at the second stimulus
Exact source: MP:0002918
